Disease: Melena
Species: Homo sapiens
Database: Rat Genome Database disease ontology annotations
Description: The black, tarry, foul-smelling FECES that contain degraded blood.
Identifier: DOID:9004556
Synonyms: Melenas
Parent terms: is a Gastrointestinal Hemorrhage
Evidence codes: IAGP association of genotype and phenotype

Genes annotated directly (1):
- KCNA1 (potassium voltage-gated channel subfamily A member 1): IAGP from ClinVar PMID:28492532
